Organism: Drosophila melanogaster
Source: Gene Ontology annotations
Aspect: biological process
Evidence codes: ISS sequence or structural similarity; NAS non-traceable author statement

Genes annotated directly (9):
- lt (light): involved in, NAS PMID:24554766; ISS PMID:23351085
- dor (deep orange): involved in, NAS PMID:24554766; NAS PMID:27253064; ISS PMID:23351085
- car (carnation): involved in, NAS PMID:24554766; NAS PMID:27253064; ISS PMID:23351085
- Vps8 (Vacuolar protein sorting 8): involved in, NAS PMID:27253064
- Vps16A (Vacuolar protein sorting 16A): involved in, NAS PMID:24554766; NAS PMID:27253064; ISS PMID:23351085
- Vps39 (Vacuolar protein sorting 39): involved in, NAS PMID:24554766; ISS PMID:23351085
- Vps16B (Vacuolar protein sorting 16B): involved in, ISS PMID:23351085
- Vps11 (Vacuolar protein sorting 11): involved in, NAS PMID:24554766; ISS PMID:23351085
- Vps33B (Vacuolar protein sorting 33B): involved in, ISS PMID:23351085

Complexes and other annotated entities (2):
- HOPS tethering complex: involved in, NAS PMID:24554766
- CORVET tethering complex: involved in, NAS PMID:27253064

GO term: regulation of SNARE complex assembly
Any process that modulates the frequency, rate or extent of assembly of the SNARE complex. The SNARE complex is a protein complex involved in membrane fusion; a stable ternary complex consisting of a four-helix bundle, usually formed from one R-SNARE and three Q-SNAREs with an ionic layer sandwiched between hydrophobic layers.
Identifier: GO:0035542
Parent terms: is a regulation of protein-containing complex assembly
Regulates: regulates SNARE complex assembly
